microRNA set: proline biosynthetic process (GO:0006561)
Species: Homo sapiens
Database: miEAA, GO Annotations indirect mature

microRNAs (51):
hsa-let-7e-5p hsa-miR-1233-3p hsa-miR-124-3p hsa-miR-1253 hsa-miR-129-1-3p hsa-miR-129-2-3p hsa-miR-16-5p hsa-miR-20a-5p hsa-miR-2110 hsa-miR-2355-5p hsa-miR-30a-5p hsa-miR-3124-3p hsa-miR-3150a-3p hsa-miR-3173-3p hsa-miR-34a-5p hsa-miR-3679-3p hsa-miR-377-5p hsa-miR-3912-5p hsa-miR-3919 hsa-miR-4263 hsa-miR-4271 hsa-miR-4282 hsa-miR-4300 hsa-miR-4468 hsa-miR-450a-2-3p
hsa-miR-4690-3p hsa-miR-4709-3p hsa-miR-4725-3p hsa-miR-4762-5p hsa-miR-4799-5p hsa-miR-5591-5p hsa-miR-5685 hsa-miR-576-5p hsa-miR-6081 hsa-miR-6086 hsa-miR-6090 hsa-miR-655-5p hsa-miR-6726-5p hsa-miR-6763-5p hsa-miR-6780b-5p hsa-miR-6793-3p hsa-miR-6810-5p hsa-miR-6814-5p hsa-miR-6827-5p hsa-miR-6857-5p hsa-miR-6891-5p hsa-miR-744-5p hsa-miR-920 hsa-miR-92a-1-5p hsa-miR-92b-3p
hsa-miR-940
